# Unstable Angina

Organism: Homo sapiens
Source: miEAA, HMDD precursor

microRNAs (2):
- hsa-mir-155
- hsa-mir-28
